retinitis pigmentosa with or without situs inversus
Mus musculus, Alliance of Genome Resources disease annotations

A retinitis pigmentosa that has material basis in mutation in the ARL2BP gene on chromosome 16q13.

Identifier: DOID:0110419
Synonyms: ARL2BP-RELATED CONDITION; retinitis pigmentosa 82; retinitis pigmentosa 82 with or without situs inversus; RP82
Parent terms: is a autosomal recessive disease; is a retinitis pigmentosa
Evidence codes: IEA electronic annotation; TAS traceable author statement

Associated genes (1):
- Arl2bp (ADP-ribosylation factor-like 2 binding protein): implicated via orthology, IEA based on ARL2BP (Hsa) | implicated, TAS (Arl2bp<em1Visu>) PMID:29718757
